sodium:amino acid symporter activity (GO:0005283)
Danio rerio, FishEnrichr library GO Molecular Function 2018

Set type: genes annotated to a Gene Ontology molecular function

Genes (11):
- si:ch211-132b12
- slc6a11a (solute carrier family 6 member 11a)
- slc6a11b (solute carrier family 6 member 11b)
- slc6a13 (solute carrier family 6 member 13)
- slc6a15 (solute carrier family 6 member 15)
- slc6a1a (solute carrier family 6 member 1a)
- slc6a1b (solute carrier family 6 member 1b)
- slc6a1l (solute carrier family 6 member 1, like)
- slc6a22
- slc6a5 (solute carrier family 6 member 5)
- zgc:158427 (zgc:158427)
